Organism: Canis lupus familiaris
Source: Gene Ontology annotations
Aspect: molecular function
Evidence codes: IEA electronic annotation

Genes annotated directly (2):
- ESCO2 (establishment of sister chromatid cohesion N-acetyltransferase 2): enables, IEA
- EP300 (E1A binding protein p300): enables, IEA

GO term: L-lysine N6-acetyltransferase activity, acting on acetyl phosphate as donor
Catalysis of the reaction: acetyl phosphate + L-lysine = phosphate + N6-acetyl-L-lysine.
Identifier: GO:0004468
Synonyms: lysine acetyltransferase activity; lysine N-acetyltransferase activity, acting on acetyl phosphate as donor
Parent terms: is a L-amino-acid N-acetyltransferase activity
